KCNA4 (Homo sapiens): relations recorded in MSigDB transcription factor motif sets

KCNA4 has its expression controlled by FOXD3; FOXF2; FOXJ1; MYOD1; TCF3.